Set: MP_DECREASED_SUSCEPTIBILITY_TO_TYPE_I_HYPERSENSITIVITY_REACTION
Species: Mus musculus
Database: MSigDB 2026.2.Mm, Mammalian Phenotype Ontology
Description: less likelihood or resistance to developing a response manifested by localized or generalized reaction that occurs immediately (minutes) after exposure to an antigen to which the person/animal was previously sensitized; it is IgE-mediated, and mast cell activation and degranulation are hallmarks
Exact source: MP:0005597

Members (38):
- Cpa3 (carboxypeptidase A3, mast cell)
- Nectin4 (nectin cell adhesion molecule 4)
- Stxbp2 (syntaxin binding protein 2)
- Kit (Kit proto-oncogene receptor tyrosine kinase)
- Cysltr1 (cysteinyl leukotriene receptor 1)
- Ecm1 (extracellular matrix protein 1)
- Cysltr2 (cysteinyl leukotriene receptor 2)
- Rhoh (ras homolog family member H)
- Gab2 (growth factor receptor bound protein 2-associated protein 2)
- Alox5 (arachidonate 5-lipoxygenase)
- Alox5ap (arachidonate 5-lipoxygenase activating protein)
- Fcer1a (Fc receptor, IgE, high affinity I, alpha polypeptide)
- Pla2g3 (phospholipase A2, group III)
- Fcgr3 (Fc receptor, IgG, low affinity III)
- Lta4h (leukotriene A4 hydrolase)
- Ticam1 (TIR domain containing adaptor molecule 1)
- Suv39h1 (suppressor of variegation 3-9 1)
- Orai1 (ORAI calcium release-activated calcium modulator 1)
- Ptgds (prostaglandin D2 synthase (brain))
- Ptgdr (prostaglandin D receptor)
- Gna11 (guanine nucleotide binding protein, alpha 11)
- Plpp6 (phospholipid phosphatase 6)
- Ccrl2 (C-C motif chemokine receptor-like 2)
- Ltb4r1 (leukotriene B4 receptor 1)
- Serpinb3a (serine (or cysteine) peptidase inhibitor, clade B (ovalbumin), member 3A)
- Ltc4s (leukotriene C4 synthase)
- Cyth2 (cytohesin 2)
- Lbp (lipopolysaccharide binding protein)
- Ptprc (protein tyrosine phosphatase receptor type C)
- Tnfrsf4 (tumor necrosis factor receptor superfamily, member 4)
- Ccr2 (C-C motif chemokine receptor 2)
- Ccr6 (C-C motif chemokine receptor 6)
- Fcer1g (Fc receptor, IgE, high affinity I, gamma polypeptide)
- Stim1 (stromal interaction molecule 1)
- Ms4a2 (membrane-spanning 4-domains, subfamily A, member 2)
- Cd81 (CD81 antigen)
- Ltb4r2 (leukotriene B4 receptor 2)
- Vipr2 (vasoactive intestinal peptide receptor 2)
